Organism: Rattus norvegicus
Source: Rat Genome Database disease ontology annotations
Evidence codes: ISO sequence orthology

Genes annotated directly (2):
- Kif5c (kinesin family member 5C): ISO from ClinVar PMID:25741868
- Myh10 (myosin heavy chain 10): ISO from ClinVar PMID:25741868

Disease: jaw-winking syndrome
A cranial nerve disease characterized by unilateral congenital ptosis and rapid exaggerated elevation of the ptotic lid on moving of the lower jaw.
Identifier: DOID:560
Synonyms: abnormal innervation syndrome of eyelid; familial Marcus-Gunn phenomenon; jaw-blinking; jaw-winking; Marcus-Gunn phenomenon; Marcus-Gunn syndrome
Parent terms: is a ptosis; is a congenital heart disease; is a cranial nerve disease; is a Jaw Abnormalities; is a Abnormal Reflexes
